# Loeys-Dietz syndrome 3

Organism: Mus musculus
Source: Alliance of Genome Resources disease annotations
Evidence codes: IEA electronic annotation

A Loeys-Dietz syndrome that has material basis in heterozygous mutation in the SMAD3 gene on chromosome 15q.

Associated genes (1):
- Smad3 (SMAD family member 3): implicated via orthology, IEA based on SMAD3 (Hsa)

Identifier: DOID:0070237
Synonyms: ANEURYSM-OSTEOARTHRITIS SYNDROME; aneurysms-osteoarthritis syndrome; LDS1C; LDS3; LOEYS-DIETZ SYNDROME, TYPE 1C; Loeys-Dietz syndrome with osteoarthritis
Parent terms: is a Loeys-Dietz syndrome
